# MARK4 IDG kinase ARCHS4 coexpression

Organism: Homo sapiens
Source: Enrichr library ARCHS4 IDG Coexp
Set type: genes whose expression correlates most with the named gene across public RNA-seq samples
Resource: http://amp.pharm.mssm.edu/archs4

Genes (299):
REEP2, GGT7, PRR36, IQSEC2, THRA, KHSRP, HS6ST1, DNM1, HCN2, CNTFR, DUSP8, APLP1, DLGAP4, DGKZ, ELAVL3, CTD-2218G20.1, REXO1, DNAJC5, TMEM132A, MAP2K7, CRTC1, HDAC5, ZNF358, SNPH, ZNF768,
RABL6, LRP3, KDM4B, STMN3, SLC8A2, CAMK2B, ATN1, TBKBP1, CENPB, SEZ6L2, TMEM59L, PLPPR2, EPN1, NYAP1, ZNF777, CLIP2, PRKACA, KIF5C, GAL3ST3, TTBK1, CTIF, TNRC18, KLC2, NCOR2, GSK3A,
NISCH, CNTNAP1, RAB11FIP3, ARHGEF25, STK25, RAB5B, CARM1, TRAF7, NLGN2, ACAP3, SCAMP5, PBX2, FAM168B, PPFIA3, GNB2, CTB-50L17.10, CDC34, GIGYF1, KIF1A, CLPTM1, CALM3, BRSK2, ATP1A3, ZER1, SMARCD3,
CLSTN1, TMEM259, ZBTB12, KIF3C, NACC1, ZFAND3, PHC2, EEF1A2, SPTBN4, SH3BP5L, ATXN2L, ZNF316, FSCN1, USF2, SH3GL1, TMEM184B, MAPK8IP1, ZNF219, PIK3R2, SELENON, SV2A, GNAS, ATP2A2, TLE5, CIC,
DVL1, DPYSL3, GPSM1, MINK1, APP, RING1, PPP1R9B, MED25, BCAR1, LHX2, MYO18A, CDC42BPB, MAPT, DYNLL2, PKD1, RAB11B, PLXNA1, CTDNEP1, FAM89B, SEPTIN3, FAM171A2, WNK2, DTX3, DAB2IP, KCNQ2,
SOX12, SYNGAP1, GNB1, ARVCF, RAB3A, RAB6B, NDST1, TSC2, ADGRL1, RIMS3, ATP6V0C, CASTOR3P, SMARCA4, PTPA, TBC1D17, MTSS2, GIT1, CADM4, SCN1B, SGSM2, PALM, PPP1R12C, SPTAN1, PDZD4, NCS1,
SHISA4, PPP2R5B, LINGO1, SCRIB, MLLT1, TMEM129, CBARP, B4GALNT4, GDI1, CLIP3, CNIH2, ARHGAP33, MAP3K10, BRSK1, CDK16, YWHAG, LIMK1, SPEG, SYMPK, SCAF1, MAPKBP1, LSM14B, SIN3B, ZDHHC8, RUSC2,
PTMS, MAPRE3, ADGRB2, INTS1, PTOV1, NELFB, CA11, MAP4, SYP, LLGL1, EVI5L, PIP5K1C, SLC25A23, STRN4, RTN2, MGRN1, ZNF512B, CSNK1G2, CASKIN1, SDC3, LMTK3, CERS1, PIP4K2B, B4GALT2, AGAP3,
KMT2B, MBD3, MAPK8IP3, PLEKHG5, APC2, ADD1, CLSTN3, DCTN1, KCNC1, NEURL4, SH2B1, MAP7D1, MXD4, LRRC4B, LZTS2, PLPPR3, RNF187, ULK1, TNPO2, ZC3H7B, PTPRS, AC255361.1, NRXN2, DNAJB2, TAOK2,
PACS2, ZNF865, ATXN7L3, TMEM94, SLC22A17, PRRC2A, DLG4, PRR12, FBRSL1, BTBD2, FBXL19, MTA1, ERF, MAP2K2, LYNX1, CELSR3, ARHGEF17, FXR2, TTYH3, AP2A2, SKI, NFE2L1, GPC1, BASP1, WIZ,
FAM219A, MAPK8IP2, ATP13A2, BAG6, HNRNPUL2, PPDPF, SEMA6C, PI4KA, GRIK5, CTXN1, IQSEC1, CAMTA2, RAI1, CACNB1, ARHGAP35, MAPK11, DMPK, SBF1, FAM131B, CSNK1E, UBE2M, JPH4, SBK1, RIPOR1, AGAP1,
PLEKHM2, KLF16, EPB41L1, FAM171A1, NACAD, NCKAP5L, CACNG7, CELF3, LRRC20, PABPN1, SREBF2, ERCC2, DIRAS1, RALGDS, STK11, PRRC2B, GPR162, WDTC1, OBSL1, SSBP3, TOM1L2, FZR1, PTPN23, MIDN
